global genome nucleotide-excision repair (GO:0070911)
Homo sapiens, miEAA, GO Annotations indirect mature

microRNAs (77):
- hsa-miR-548f-5p
- hsa-miR-6716-5p
- hsa-miR-6129
- hsa-miR-1468-3p
- hsa-miR-3148
- hsa-miR-4476
- hsa-miR-23a-3p
- hsa-miR-3145-3p
- hsa-miR-519c-5p
- hsa-miR-16-5p
- hsa-miR-630
- hsa-miR-192-5p
- hsa-miR-4533
- hsa-miR-509-3-5p
- hsa-miR-548aj-5p
- hsa-miR-3616-3p
- hsa-miR-520g-5p
- hsa-miR-6873-5p
- hsa-miR-4659b-3p
- hsa-miR-6876-5p
- hsa-miR-4668-5p
- hsa-miR-518e-5p
- hsa-miR-2392
- hsa-miR-98-5p
- hsa-miR-5002-3p
- hsa-miR-130a-5p
- hsa-miR-101-3p
- hsa-miR-548x-5p
- hsa-miR-624-5p
- hsa-miR-31-5p
- hsa-let-7f-5p
- hsa-miR-4418
- hsa-miR-523-5p
- hsa-miR-19b-3p
- hsa-miR-509-5p
- hsa-miR-4777-5p
- hsa-miR-518f-5p
- hsa-miR-149-3p
- hsa-miR-23c
- hsa-miR-484
- hsa-miR-21-5p
- hsa-miR-665
- hsa-miR-4510
- hsa-miR-6127
- hsa-miR-23b-3p
- hsa-miR-518d-5p
- hsa-miR-19a-3p
- hsa-miR-6783-5p
- hsa-miR-522-5p
- hsa-miR-6130
- hsa-miR-519a-5p
- hsa-miR-32-5p
- hsa-miR-1321
- hsa-miR-144-3p
- hsa-miR-548aw
- hsa-miR-1911-3p
- hsa-miR-3662
- hsa-miR-6875-3p
- hsa-miR-6753-5p
- hsa-miR-6883-5p
- hsa-miR-4659a-3p
- hsa-miR-520c-5p
- hsa-miR-548g-5p
- hsa-miR-26b-5p
- hsa-miR-153-5p
- hsa-miR-4756-5p
- hsa-miR-17-3p
- hsa-miR-519b-5p
- hsa-miR-6133
- hsa-miR-186-5p
- hsa-miR-4712-3p
- hsa-miR-3149
- hsa-miR-545-5p
- hsa-miR-526a-5p
- hsa-miR-4728-5p
- hsa-miR-6785-5p
- hsa-miR-4739
